SEMA6C (Homo sapiens): relations recorded in MSigDB transcription factor motif sets

SEMA6C has its expression controlled by ETS2; FOXO4; LEF1; MEIS1; MTF1; PAX4; POU2F1; RXRB; SOX5; SOX9; SP1; SRY; TCF3; TFAP2A; TFAP2C; VSX1; ZIC2.